MAP2K1
Homo sapiens, miEAA, miRTarBase mature

microRNAs (51):
- hsa-miR-548ar-5p
- hsa-miR-548i
- hsa-miR-548j-5p
- hsa-miR-548h-5p
- hsa-miR-548au-5p
- hsa-miR-494-3p
- hsa-miR-548k
- hsa-miR-548ab
- hsa-miR-548ap-5p
- hsa-miR-548aq-5p
- hsa-miR-548ay-5p
- hsa-miR-449a
- hsa-miR-6758-5p
- hsa-miR-34a-5p
- hsa-miR-6856-5p
- hsa-miR-8054
- hsa-miR-34b-3p
- hsa-miR-889-3p
- hsa-miR-548as-5p
- hsa-miR-497-5p
- hsa-miR-5590-3p
- hsa-miR-548am-5p
- hsa-miR-548av-5p
- hsa-miR-448
- hsa-miR-101-3p
- hsa-miR-548l
- hsa-miR-548o-5p
- hsa-miR-548b-5p
- hsa-miR-34c-5p
- hsa-miR-548ak
- hsa-miR-548w
- hsa-miR-128-3p
- hsa-miR-451b
- hsa-miR-211-5p
- hsa-miR-548ae-5p
- hsa-miR-548a-5p
- hsa-miR-424-5p
- hsa-miR-548c-5p
- hsa-miR-6507-5p
- hsa-miR-30c-5p
- hsa-miR-548y
- hsa-miR-142-5p
- hsa-miR-548d-5p
- hsa-miR-93-3p
- hsa-miR-624-5p
- hsa-miR-204-5p
- hsa-miR-548ad-5p
- hsa-miR-548bb-5p
- hsa-miR-181b-5p
- hsa-miR-181a-5p
- hsa-miR-559
